Gene set: organogenesis
Species: Homo sapiens
Database: Harmonizome dataset GeneRIF Biological Term Annotations
Description: Development of a tissue or tissues that work together to perform a specific function or functions. Development pertains to the process whose specific outcome is the progression of a structure over time, from its formation to the mature structure. Organs are commonly observed as visibly distinct structures, but may also exist as loosely associated clusters of cells that work together to perform a specific function or functions. (Gene Ontology, GO_0048513)
Set type: biological term
Association: gene-biological term associations from literature-supported statements describing functions of genes
Measurement: association by literature curation

Genes (29):
- TMSB10 (thymosin beta 10)
- IL10 (interleukin 10)
- HOXD10 (homeobox D10)
- WNT4 (Wnt family member 4)
- HHAT (hedgehog acyltransferase)
- STAT3 (signal transducer and activator of transcription 3)
- FRAS1 (Fraser extracellular matrix complex subunit 1)
- LEP (leptin)
- SALL2 (spalt like transcription factor 2)
- NKX2-1 (NK2 homeobox 1)
- NKX2-5 (NK2 homeobox 5)
- HIF1A (hypoxia inducible factor 1 subunit alpha)
- SLIT3 (slit guidance ligand 3)
- LTB (lymphotoxin beta)
- GATA6 (GATA binding protein 6)
- NKX3-1 (NK3 homeobox 1)
- HGF (hepatocyte growth factor)
- SALL4 (spalt like transcription factor 4)
- SALL1 (spalt like transcription factor 1)
- BMP2 (bone morphogenetic protein 2)
- FLNA (filamin A)
- GATA4 (GATA binding protein 4)
- MET (MET proto-oncogene, receptor tyrosine kinase)
- HNF1B (HNF1 homeobox B)
- ITGA6 (integrin subunit alpha 6)
- BMPR1A (bone morphogenetic protein receptor type 1A)
- FOXF1 (forkhead box F1)
- VEGFA (vascular endothelial growth factor A)
- SALL3 (spalt like transcription factor 3)
